# Rasgrp3

Organism: Mus musculus
Source: miEAA, miRTarBase mature

microRNAs (6):
mmu-miR-1960, mmu-miR-883a-3p, mmu-miR-883a-5p, mmu-miR-883b-3p, mmu-miR-3473c, mmu-miR-124-3p
